Organism: Rattus norvegicus
Source: miEAA, GO Annotations indirect mature

microRNAs (3):
rno-miR-17-5p, rno-miR-133b-5p, rno-miR-1-3p

microRNA set: protein insertion into mitochondrial outer membrane (GO:0045040)
